NPAS1 (neuronal PAS domain protein 1)
Homo sapiens, ChEA3 tissue library, breast

Content: genes co-expressed with the factor in samples of this tissue

Co-expressed genes (300):
CTD-2197M16.1, OR10A2, RP11-57A19.4, MTCO3P41, RP11-435I10.6, OR4F1P, GSTM4, DNM1P49, RP11-467J12.2, RADIL, AC009500.2, ST13P5, RGP1, RP11-350G8.4, CSPG4P5, RP11-431K24.2, RP11-451O13.1, OR7E1P, AC114755.4, RP11-241I20.1, RP11-347C12.8, RP13-34L8.7, RP11-335E14.1, SUB1P2, RP11-260N14.1,
TUBB2B, FEN1P1, SIGLEC18P, AC138647.1, CLK4, GFY, YWHABP1, ALG1L13P, IFNNP, RP11-645C24.4, CTC-431G16.3, RP11-2L13.1, TRBV22-1, OR52P2P, LMAN1L, OR7E15P, HMGB3P19, AC012362.3, RP11-810P12.1, DDX18P6, PPIAP19, RP11-121C6.4, SNRPGP3, AL022344.2, WFDC13,
HLA-DPA3, RP11-126F18.2, PANX3, RP11-471B18.1, CHRND, MTATP6P21, ZNF256, CHCHD4P3, PCNAP1, RP5-965K10.3, RPSAP17, MARK2P13, RPL26P34, KLF17P2, PGA4, OR9I2P, RP11-146P2.1, NRBF2P4, KCNQ2, LL22NC03-84E4.13, OR2L3, RPL21P112, CEACAMP11, MTCO3P35, CYP4A26P,
RP3-384D21.2, HNRNPCL3, RYR1, AC013442.1, RPL22P19, DUSP5P2, NELFA, RP11-353J17.3, AP000436.4, IGLV3-26, DUX4L7, IGHVII-26-2, NOS2P1, RP11-19P22.6, ENPP7P13, CYP4F24P, WBP1LP10, RP11-547L9.1, CUL1P1, TRIM50, KRT8P13, BIN1, IGLV3-13, OR5D16, RP11-560L11.1,
GOLM2P1, MTATP6P22, CHCHD2P5, RPL29P30, CTD-2007F2.1, SCP2D1, USP17L27, USP17L28, USP17L29, USP17L30, CNOT4P1, RPS6P23, MIOXP1, ZNF343, RP11-822E23.4, FTLP5, PDE6C, RP11-325P15.1, ZNF426, RP11-666O2.1, FBXO31, RP11-407N8.4, OTOL1, BANF2, HIPK4,
RLBP1, RPL31P47, CST11, PIGZ, RP11-378I6.2, RP13-75G22.1, RPS2P2, RP11-822E23.5, RP11-1114A5.6, RP5-1053E7.3, NUBP1, FSCB, KRT18P2, BSNDP4, DEFB107A, FAM86B3P, RP11-643N23.1, RP11-697E2.12, TIMM21, OR2N1P, USP17L24, USP17L25, USP17L26, OR5B19P, POMGNT2,
TPTE2P3, ISCU, FOXN3P1, OR7E105P, RP11-736K12.1, RP11-885B4.2, OR10AC1, ADAM6, CH17-8C20.4, RP11-72M10.8, CYP3A51P, CH17-333M13.1, TMEM114, LHX3, DUX4L20, DUX4L22, DUX4L23, DUX4L24, RPSAP62, RP11-395M19.1, AC026369.1, RP11-347J14.4, RP11-174F8.1, RP11-274J7.3, OR11H6,
TTLL2, PGLYRP4, RP11-153M7.1, RP11-462H3.2, SLC16A1P1, DEFB107B, GS1-111G14.1, IFNL4P1, RP11-19P22.2, GFRA4, HNRNPA1P17, MTND6P6, PGA3, RPSAP63, HS3ST6, FAM90A17, UNCX, ZNF707, TAS2R42, MTND5P25, KIF2B, RPL4P1, RP11-810K23.6, RP11-51L5.4, UBTFL1,
WFDC10A, AC079776.4, RP11-1109M24.15, LEUTX, ZNF557, OR4N1P, IGHVIII-26-1, TAS2R5, RP11-16O13.1, OR52E6, RASSF5, AP000654.5, HTR1D, RP1-43O17.2, STK11IP, TATDN3, DSTNP2, OR4C12, RNF112, OR4X2, CTD-2206N4.4, ARNT2, CSPG4P4Y, CD5, NAALADL1,
GSC, FOXN4, ZNF454, CSPG4P3Y, AC006466.5, NPAP1P2, TLX1, SULT4A1, ATP6V0D1, TACR3, MCIDAS, TRIM34, CEACAMP10, RP11-420A21.1, RP11-15B24.3, HSD11B2, GJB3, AC092642.1, SPNS2, CYP3A7-CYP3A51P, B9D1, OR4A16, MTCO3P45, OR4K14, LRTM2,
SLC2A7, CKB, KIAA1755, RFPL4AP1, COQ8A, RP11-566K19.5, MRPS18AP1, KCNS2, AC005351.1, HAUS4P1, ZPR1P1, KRTAP10-7, TPK1, FKBP6, KCNJ9, AC012454.4, PPATP1, RP13-580B18.1, RP11-627D16.2, CH17-164J11.1, ARL2BPP3, CCND3P1, GDF3, RP11-692C23.1, RPL13AP17,
RP11-257I8.1, CTD-2515H24.1, VRTN, AC005682.6, SPRR4, RP11-443I9.1, IL22, CNP, C1QL2, RP11-267N12.2, TMPRSS11BNL, REC114, RPS6P7, OR51H1, RP5-828K20.1, YIPF5, ATP5MC1P6, ZNF230, ELOA2, DNM1P34, RP11-104C4.2, RP1-137F1.3, EIF4A3P1, OR10A7, NFYC
